citrate secondary active transmembrane transporter activity
Saccharomyces cerevisiae S288C, Gene Ontology annotations

Enables the transfer of citrate from one side of a membrane to the other, up its concentration gradient. The transporter binds the solute and undergoes a series of conformational changes. Transport works equally well in either direction and is driven by a chemiosmotic source of energy. Secondary active transporters include symporters and antiporters.

Identifier: GO:0071913
Synonyms: citrate carrier activity
Parent terms: is a tricarboxylate secondary active transmembrane transporter activity; is a citrate transmembrane transporter activity
Child terms with annotated genes: citrate:2-oxoglutarate antiporter activity (1)
Aspect: molecular function
Evidence codes: IBA biological aspect of ancestor

Genes annotated directly (2):
- CTP1 (Ctp1p): enables, IBA
- MRX20 (Mrx20p): enables, IBA

Further genes annotated to more specific terms (1):
YHM2
